# fewer egg laying events during active

Organism: Caenorhabditis elegans
Source: WormBase phenotype annotations

Fewer egg-laying events occur within the active phase of egg laying, based on the analysis of the distribution of the log intervals of egg-laying events, compared to control.

Genes whose perturbation gives this phenotype (3):
- npr-6 (G-protein coupled receptors family 1 profile domain-containing protein): (RNAi) WBPaper00006132
- npr-11 (Putative neuropeptide Y receptor 11): (RNAi) WBPaper00006132
- npr-4 (G-protein coupled receptors family 1 profile domain-containing protein): (RNAi) WBPaper00006132

Identifier: WBPhenotype:0001065
Parent terms: is a egg laying defective; is a active phase variant
